CEFPODOXIME
Homo sapiens, Probes & Drugs

Targets (9):
- MRDA: inhibitor; drug target
- MRCB: inhibitor; drug target
- NR1I2 (nuclear receptor subfamily 1 group I member 2): biochemical pActivity 4.96
- DACB: inhibitor; drug target
- DACA: inhibitor; drug target
- MRCA: inhibitor; drug target
- FTSI: inhibitor; drug target
- DACC: inhibitor; drug target
- HTR2C (5-hydroxytryptamine receptor 2C): biochemical pActivity 6.92
